# mammary gland epithelium development

Organism: Homo sapiens
Source: Harmonizome dataset GO Biological Process Annotations 2015
Set type: biological process

The process whose specific outcome is the progression of the mammary gland epithelium over time, from its formation to the mature structure. The mammary gland is a large compound sebaceous gland that in female mammals is modified to secrete milk. (Gene Ontology, GO_0061180)

Genes (7):
JAK2, MSX1, STAT5A, WNT2, WNT3, WNT4, WNT7B

Link: http://amigo.geneontology.org/amigo/term/GO:0061180
